Phenotype: normal cell cycle arrest at mitotic G2/M phase transition during glucose starvation
Species: Schizosaccharomyces pombe
Database: PomBase single-locus phenotype annotations
Description: A cellular process phenotype in which progression through the mitotic cell cycle is arrested normally at the mitotic G2/M phase transition when the cell is subject to glucose starvation.
Identifier: FYPO:0001027
Synonyms: normal cell cycle arrest at mitotic G2/M phase transition during glucose depletion; normal cell cycle arrest at mitotic G2/M phase transition during glucose deprivation; normal mitotic cell cycle arrest at mitotic G2/M phase transition during glucose starvation
Parent terms: is a normally arrested mitotic cell cycle progression; is a cell cycle arrest at mitotic G2/M phase transition during starvation

Genes whose perturbation gives this phenotype (1):
- pmk1 (MAP kinase Pmk1): pmk1delta (deletion, Flow cytometry data) PMID:9135147
